Organism: Homo sapiens
Source: Harmonizome dataset JASPAR Predicted Human Transcription Factor Targets 2025
Set type: transcription factor
Association: target gene-transcription factor associations predicted using known transcription factor binding site motifs
Measurement: association by computational motif search

Genes (2500):
CPLX1, SYCE3, PPP2R5C, IGLON5, TSPYL2, TAF4, MAP3K15, NOVA2, RNF213, ARRDC1, LMBR1, R3HDM4, PLXNB2, PASD1, TESMIN, LHFPL3, BAIAP2L1, BSG, KCNH8, MRPL23, RNASE7, HIPK2, CAMK2G, ZNF512B, PHF7,
PLPP2, RFLNA, ADNP, PTPRH, PRCD, CPTP, ADCY8, CNIH3, NAA38, GAREM2, ASMTL, LTBP3, TVP23C-CDRT4, GSDMA, GRIK5, NXN, ZBTB7A, RORA, CARM1, PRDM15, UBE2L5, INTS11, PRKD2, UPP2, GRID1,
TMEM253, LMNA, FBXO11, UCMA, CSNK2A2, TMEM240, ZNF395, ZNF579, NOVA1, SAMD14, CHD3, CLMN, TRABD2B, BHLHA15, PMM1, CTCFL, MEX3A, PLPPR3, ACVR1, CAMK2N1, NETO1, DNMT3L, KDM2A, ZBTB7B, GRTP1,
ZXDC, PTPN12, MGAT4B, AGRN, ZCCHC14, LEPROT, CCDC188, SRMS, ECHS1, PHF21A, TIMP2, IQUB, RANBP9, AKT3, TMEM164, PRDM16, NOC2L, WEE2, DENND11, PKDCC, SLC8A2, PDE8B, TSC22D1, CD99, LRP5,
CACNG4, SALL3, RIMS4, CAMK2N2, GSDMD, NPRL3, TUT4, SHANK1, RUNX1, PPAN-P2RY11, FOXF2, RBPMS2, CCDC110, KCNQ2, NR1H2, SLC6A8, B3GAT1, KIFC2, VGF, BCORL1, BACH2, COMMD3-BMI1, KMT2C, USP34, KAT2B,
TTLL8, NR2F6, SMURF1, NAT16, FOXA2, MRPL41, ZFP41, VEGFC, TRIM17, CUL3, DIRAS1, EZR, MEX3D, TRAF3, ANKH, PWWP2B, GSG1L, IRF2BP2, LRRC4B, CELF6, QTGAL, APCDD1, CUEDC1, ADAMTS2, PRAME,
WDR45B, METRNL, BRD1, TGIF2-RAB5IF, SF1, PDZD4, BRAF, ZNF319, JAZF1, AUTS2, PODNL1, MPP3, GDNF, DMRTC1, PLD5, GIGYF1, CCDC92B, CHMP1A, ATXN2, CRB2, ETF1, SATB1, FA2H, BACE2, AGO2,
KAT6A, ZFP28, SPATA33, ZBTB44, PKN1, MED13L, MAX, XKR6, KCNJ10, BMP1, KIF12, SLC45A4, ANO7, EML3, RGS11, TBKBP1, ZNF618, NECAB2, CAPZB, CLSTN1, MACF1, HID1, TFAP4, DIP2C, PIWIL1,
SUMO2, PRKCA, RNF208, SOWAHC, TEX9, SDC3, MEIS3, TSHZ3, VENTX, POLR1D, PRRX2, TEAD3, PRICKLE4, KLF16, RNF170, SPRED2, CYB5R1, KCNK3, TRAPPC9, STK39, SAE1, MAGEA9B, KCNK9, LINC02893, CARD19,
BCL11A, KCNQ1, SBNO2, CCDC112, GAL3ST3, MSRB2, SCMH1, MSI1, LPCAT1, FOXF1, KREMEN2, POU4F2, SHISA7, SLIT3, TMEM276, CACNA1H, CHRM4, SHKBP1, UBR5, ULK1, KLHL17, F8A2, CTNNBIP1, SEPTIN10, SSH2,
TMEM132C, PHRF1, REV3L, KLF4, EIF4G3, SCD5, GATAD2B, ELF4, PIANP, STX1B, JPH4, PDE9A, FBXL4, ZNF367, SMIM24, KLF3, TMEM121B, SLC25A1, CADM4, PPP2R3B, SRCIN1, POGZ, CCNI, PDLIM7, CAMTA1,
DOK7, KIF13B, ZNFX1, NKX2-2, DVL1, SHC2, BEND7, FGD1, PABIR2, FAM131C, CDK9, CNRIP1, ARPIN-AP3S2, CLCF1, CDH24, VPS37C, PARD3, SYP, SND1, CERS1, CHD6, VEZF1, SRRM3, ADRB1, CORO1B,
FXYD6-FXYD2, IGF2BP2, CACNB4, TWSG1, MLLT6, CRHR1, WWC3, BEND5, RAI2, ZNF865, HOXD10, ANKRD9, ASPHD2, FNDC10, AXIN1, KIF26A, SERPINF2, TMEM40, MAP4K2, SLC12A7, F8A1, PPP1CA, ZC3H12C, MIER2, TSPY10,
CHML, ZNRF3, IRX2, PATL1, DRD4, SALL1, NSMF, NUDT14, MAP3K21, POU3F2, LHX4, SKIL, DYNC1LI1, SAMD1, JAG2, CDH23, MAGEA2, ATP6V1E2, GAS6, NPAS2, SACK1G, ZIC5, IL11, C2CD4C, CDKN1C,
CASK, MEIS2, SMIM29, RNF228, ZBTB21, KLK6, MARCHF4, UBA3, SLCO2B1, GNG4, RFNG, LIN28A, SMAD2, DLG5, PEMT, PKMYT1, NR6A1, TCEA2, LDB2, B4GALT5, KSR2, GPR137B, FUOM, GNG8, PFN1,
FAM78B, GABBR1, CERK, CACNG7, CASKIN1, MDGA2, CYS1, LRRC37A3, SPPL3, ZFYVE28, MCF2L, FRMD1, PALM, BMP8B, CCSAP, NOTCH3, MXD4, TBC1D10B, TBC1D10A, RSF1, FZD7, ALPL, FOXC1, CD177, SLC66A3,
SLCO3A1, MYO19, UNC13D, SOX18, ARHGAP8, GALNT9, PID1, SLC2A4RG, MTUS2, SH3PXD2B, DOC2B, SLC66A2, ARSD, EPHB4, HOOK3, NRTN, INSYN2A, SMIM10L2B, PXDN, ZBTB20, NR1D2, AZIN2, CARD11, FOXE3, ATRNL1,
TNFRSF13C, GRIFIN, IRX5, HES5, SMG1, RAB6B, SPAM1, CDC42BPB, ANO1, KDM7A, DUSP8, CXXC4, GNAQ, ASPHD1, NEMP1, TMEM65, AMMECR1L, PURG, WRN, CACNA1B, CRIM1, DENND5B, NELFB, SCT, CIMAP1A,
SGSH, CSAG3, ARSA, KCTD1, ENAH, MAGED4B, PFKL, CSTB, NPHP3, NRARP, ZNF641, CASZ1, NACC2, TRIM62, KDELR2, ZFR, H4C15, RILPL1, ANKS1B, SLC22A31, GSE1, RASGRP2, SLC18A3, MLLT1, PDGFB,
PPP1R15B, MTSS2, RIPK2, FOXI3, FAM174C, CRTAC1, P3H3, CMBL, ARHGEF17, ZFPM1, KLHL25, SLC25A29, RNF38, RFX3, MMS19, PABPC1, MAPK9, SETBP1, NCCRP1, ZBTB34, FOXH1, PPP1R16A, SCO2, CHEK2, RFX4,
FBXO2, PBX2, EFNB2, CSMD2, MLLT3, BRAT1, NTF3, ZFP36L2, RGS19, OPRL1, HOMER3, AAMDC, LRRC73, SESTD1, KANK2, LY6H, USP46, KLK8, BCL2, FBN3, PRPF40A, TGFB1, GRK5, ARPC4-TTLL3, GNB1,
VAMP2, NDST2, GREB1L, ADAMTS5, CANT1, FZD2, CACNG8, PRTFDC1, BEAN1, PPFIA3, APBB2, EPS15, HIF3A, CRYZ, TYW3, INSYN1, EPS8L2, UBL4A, NGFR, RREB1, CCDC92, MMP28, ADCY7, ADCK5, CNOT6L,
GOLGA6L1, UAP1L1, VSTM2L, TULP4, ZSWIM6, GABRD, MYL11, KCNK15, SPRN, SERTAD2, TAFA5, LDOC1, NANOS1, TPBGL, CFAP99, NUAK1, PAH, SH3PXD2A, HS3ST5, PUSL1, BRD3, SEZ6L2, KCNK1, MED26, PRKCSH,
PPDPF, SURF1, NDRG3, PARD6G, PRKD3, SPNS1, MLXIPL, XYLT1, YPEL4, MAN1C1, EEIG1, ZNF160, PLCXD1, ECI2, SMARCC2, HLA-DMA, FCHSD1, STON1-GTF2A1L, CIB2, MMD2, FASN, ING3, PPP2R2C, TBC1D5, PLXNA3,
JAKMIP1, CCDC42, COX20, CHKA, RGS9BP, HPN, OAZ2, MFGE8, RGMA, RNF103, CACNA2D2, UBTD2, ZNF362, EPHA1, POU6F1, MN1, ZNF385A, ABTB1, SMIM44, MAGEA10, GOLGA2, TRNP1, ENPP1, EGR3, TXNDC16,
CLCN2, MAGEL2, HERC4, DAGLA, ZBTB25, RASIP1, GATA2, SLC22A17, IDH3A, RHBDL3, TMEM163, BRINP1, MARCKSL1, B3GNT8, ZYX, CUX1, ENOX1, PMEPA1, MARVELD3, SYCN, FAM193A, CDYL2, ACBD4, RNFT2, SPRING1,
PLEKHA7, CPNE5, ZNF652, BOLA2B, MAFK, CBX7, SUSD4, GPSM1, CDK2AP1, UTP18, CDHR3, HP1BP3, GOLGA6A, DOCK9, TRIB2, MED14, CAMK1D, FYN, KALRN, ARFGEF1, TTYH3, INAFM1, PTPRJ, NPHS1, TTC7B,
EN2, PPP1R18, LRIG1, SP3, NTRK3, RASA4B, DLGAP3, ADRA2B, PPP2R5E, SLC25A23, SPPL2A, WT1, ONECUT3, ARHGAP22, ERBB3, MARCHF10, TMEM158, PLCD3, CYP46A1, CHSY3, KLF12, IGF1R, STUB1, CDC25B, DENND10,
NCS1, USP32, TPT1, AIF1L, CFAP43, CCNK, COL24A1, ALX3, PREX1, SH3KBP1, ELOVL1, CHD1, GRIN2B, DNPEP, ASCL1, IGSF21, RND2, FZD10, SLC16A2, TMEM266, BRWD3, ERICH1, CLYBL, KHDRBS3, GCGR,
ARHGAP32, PJA1, GNL1, HNRNPF, AP5B1, AGAP1, SMG6, YPEL3, FXYD7, KLHL32, CCNF, PATZ1, RTL5, AK1, REPS2, ETNK2, STUM, GSDME, MAFA, GREB1, TLE5, SEMA4D, CEP72, TCERG1L, IFT25,
EPN1, TRERF1, SLC2A1, SMURF2, GDF7, PYGO1, SETD3, ITM2C, CSAD, CCDC102A, TMEM259, STRN, SPATA6, SENP3, EGLN1, B4GALT1, ASTN1, SSTR3, HRURF, EIF4EBP1, SNX16, SYDE2, GRB14, DBNDD1, LRRC10B,
TERT, SEPHS1, SLC25A6, KCNB1, IFNGR2, SCN1B, GOLGA6L10, C1RL, ATP11B, NT5DC3, TP53INP1, CPLX3, HEG1, ZMIZ1, KDELR1, LIN7A, ACTC1, KCNT2, CMTM4, EPOP, DUSP9, KCNV1, ZNF516, NELFA, NUP160,
PIERCE1, WSB2, NKX2-8, UTF1, DKKL1, SLC7A1, PTK7, N4BP2L1, CEBPA, KRT8, MAGI1, GFPT2, FBXO41, DPF1, SYNC, PPP4R1, SLC16A11, METAP1, PLEKHM1, GPC1, CEBPB, MXRA7, ATP13A2, GPR26, DPP9,
MEIS1, ATP8A1, CENPB, GNA13, EOLA2, SEZ6, NKX6-2, WDFY3, AP1G1, RTN4RL2, JMJD7, JMJD7-PLA2G4B, WDR47, PTPRT, FLII, CDH2, YARS1, VAX2, SLC39A13-AS1, HMCN2, PHF12, ZMYM2, RASGEF1A, PDLIM4, MDK,
RNASEH1, ZKSCAN2, H1-10, LONP1, BEND6, PSIP1, DPY19L1, NCKAP5L, ATP5ME, ATP2A1, SLURP2, PSME2, USH1G, SLIT2, NRAS, CACNG6, FBXO33, MEF2D, ADGRL1, LOC390937, TSPAN31, ATP5PF, DUSP16, CKB, NUTM2E,
RASA2, DCAF12L2, ELFN1, GOLGA6L2, SYNJ2, CREBBP, DNAAF9, ACVR1B, TPM1, PITPNM3, KRI1, SOX11, PKP2, NAT14, ICA1, SEMA3F, PDGFC, LAMA5, SS18L1, DHX58, AP1S2, GAS7, NLGN1, WNT4, ENTREP3,
MTURN, DYRK1B, ST6GALNAC4, KCNJ8, TTLL9, DUSP15, NCOR2, XPO7, KIF21B, CHKB, RASA4, FAM131B, CD164L2, KCNMB4, ZFTA, XPO5, RNASEH2A, MRGPRE, TRAF6, RAG1, HAPLN4, SACK1F, RTL6, ZNF318, NOG,
PDIA2, CNNM4, H1-0, SH3GLB2, TRMT61A, RING1, LRRTM1, ERG, CAMSAP2, VAT1, NALF2, SGPP2, RPS6KL1, ARHGAP12, TOX2, ATXN7L1, SMPD3, GOLGA6L6, SLC5A3, CDK17, AFF4, RPS6KA1, LAG3, TRAPPC3, RAD21,
RASA3, CSMD1, CNOT6, SYNGR1, STK24, RAB22A, RABAC1, WDFY1, CACNA2D1, SBNO1, HSDL1, DNAAF1, ZNF611, MEGF9, CCDC122, SAMD4B, SLC9A5, CNOT4, DIAPH1, KCNIP2, LIF, MED6, NR3C2, STRN3, PRPSAP1,
TASOR, CELSR2, FBXW7, PRICKLE1, WHRN, YBX3, TMEM255B, BBLN, RAPGEF2, FGFR3, CDH4, SHISA5, TGFB3, PRR3, SIK3, MFHAS1, ZNF703, SOCS6, TET3, CRYL1, NYNRIN, AMPH, BEGAIN, GALNTL6, RTN2,
MAPK15, COX7A1, TMEM170B, SERTAD4, GOLGA6L24, PIGP, GNAZ, SIGLEC15, ZDHHC21, HPCAL4, DPYSL2, MPPED2, AFDN, SNTG2, CABP7, ZNF347, PLXND1, DNER, SHANK3, LLGL1, MARCHF11, ALOX5, PGGHG, NHSL1, ARHGEF1,
UBE2Z, NEDD4, UBE2J2, TTC6, HS2ST1, TMEM47, PRSS27, IHH, INO80, SAMD12, WWC2, UBE2Q2, LMNTD2, PLA2G12A, DOCK6, CXCR4, PUS1, MMP11, MAPK11, FLNC, ZSWIM9, TRIP6, AFG3L2, CDHR5, ZNF7,
ST6GALNAC2, ANKRD52, SEPTIN5, BAZ2A, ASF1B, HIVEP3, KCNK12, EHMT1, ZC3H4, FBXL20, PPP6R1, COL20A1, BRD10, UNC119, SETD1B, ADCY5, ARHGDIG, B4GALNT3, PRSS22, RTL4, HAS2, FAM50A, ARHGAP9, EEF2KMT, XKR5,
FAM193B, SQSTM1, APBB1, MKRN1, RAB1A, ADGRG2, ADAM19, SH3BP2, LOXL4, KCNAB3, PTPRA, HNRNPL, STOM, ADAMTS7, BRD7, ZFAND5, IQSEC1, KCNB2, PDZD2, FNTA, GPRIN1, TP53I11, EPHX3, PKP4, TMEM38A,
HEBP1, NOL4L, PSD2, DACH1, COL5A1, DCTD, DDX59, KLHL13, PKIA, MAP1S, NPTXR, TEAD2, AFMID, COBL, COL16A1, ORAI3, IRAK1, REM2, PRKAA1, TMEM150C, ELAPOR2, DCUN1D5, TMEM161B, SLITRK3, ATP5PD,
ZC3H7A, RAP2A, TGFA, SYCE1, GLRA1, CDPF1, TSPAN9, KPNA3, CHRNA3, RGS17, TNS1-AS1, MAGED4, AGPAT3, HOXB4, MAP3K3, TPTE, UBE2E1, COL13A1, DPYSL4, CENPT, DRAP1, LRP12, GJD2, DLL4, COX17,
CCN2, ZIC2, CSPG4, TUBB4A, BRSK2, KCNC4, GPR12, CCKBR, ELOF1, DEAF1, BHLHE40, CRMP1, ZNF609, USP27X, FOXO4, PNMA6A, KIAA1549, TLE1, CFAP418, CRTC3, CELSR1, UBTD1, MAN1A1, NUCB2, HS3ST4,
RHEB, LGALS7B, SCN4B, BAD, GRK2, POU2F1, ST3GAL2, PPP3CB, SCAF4, ADCYAP1R1, TPPP, PIAS3, TPSD1, HNRNPDL, FLYWCH2, SNAI3, PKNOX2, LRFN4, GAB4, LRRC38, GLUL, PRKX, GPM6B, SYT2, KCNMA1,
PAX1, ALG11, TOB2, ARHGAP23, SMIM7, CCDC178, ATP7B, MYB, HOXD13, TWIST2, DYNLL1, KRTAP5-11, NKAIN1, KCND1, PIP4P2, MAP4K5, CDC37, UBE2O, BRMS1L, LIM2, RNF145, RIBC2, SMC1B, DOK5, AGTPBP1,
ZDHHC12, NATD1, SNX6, ENTPD8, RAB28, TCTA, BNIP3, STAC2, NR4A2, HYI, PCDH10, ESAM, CBX6, FOXO1, EOGT, KIF13A, FIZ1, DOCK11, GMFG, MCAM, LNX2, PAPPA, JUND, GDPD5, TNFRSF12A,
CLBA1, VAV1, NPPC, KCNE5, TCF3, TXN2, HDAC5, GAMT, FRMPD1, B3GAT2, TWIST1, RBMXL1, KYAT3, CD8A, BAHD1, PHOSPHO1, SEMA6B, TARS3, TKT, SLC22A3, POC1B-GALNT4, ABITRAM, INAFM2, EFS, FSCN1,
HEATR6, CCND2, DLGAP4, ZDHHC14, ADAMTS9, RIMS3, ZNF704, PTPRCAP, SPAG9, GREP1, POLD1, SPINK2, KDM6B, TELO2, ZBTB24, PRR36, RIMS2, CDC25C, DCAF5, NOTCH2NLB, SLC25A37, AAMP, SLC38A10, ADGRB2, IDNK,
ADORA1, GUCY1A2, ADCY2, BCL9L, STKLD1, SCN5A, XPO6, GCSH, SNTA1, PSCA, CIRBP, NECTIN1, PRPH2, UQCC5, PIK3C2A, PHC2, PUS7, ZNF853, LGR4, KIF3C, SLC52A2, TMEM221, BEX2, SYDE1, MBD6,
PIP4K2A, ABR, ENPP6, LPIN2, CYP24A1, STRN4, HR, GRM2, CBLN3, THOC6, AHCYL2, ZNF232, TNFRSF11A, PIP4K2B, FMNL3, FAM120C, CAMSAP1, KLF13, EEA1, PAIP1, SLC39A7, RGS12, PAWR, PRKN, EPS15L1,
ZCCHC24, TTC3, HRK, NECTIN2, TMEM187, PAPSS2, BAMBI, NPY4R2, ASAP1, ZBED4, FBXL17, MMGT1, ATP8B3, ZNF316, MTCL1, REV1, CIMAP1B, NCOA6, FEZF2, ATP2A3, GALNT15, ANP32A, CDC34, LMAN1, IFNLR1,
RNF175, ATXN7L3, MBTD1, SLC27A4, COL8A2, NACAD, HOXC13, ARHGEF25, R3HDM2, SKAP1, MYPOP, LMTK1, ENTPD2, ASPNAT, PWWP2A, KIF26B, FOXD1, SLC60A1, CYP26B1, CLASP1, NUTF2, BICC1, LINGO3, NLRP4, SKIDA1,
ESYT3, MZT2A, UNC5C, CHST2, ZNF384, RRP36, IL17RC, ARID3C, CBX4, CYFIP1, POMC, INSR, DNAJB5, RBPMS, PTGR3, TMEM151B, CBX2, ABCC8, SYN1, DNAJC13, KCNIP3, WIZ, LRP8, NXPH3, ZBTB12,
VSTM5, VILL, FOXM1, TULP3, PTGES2, PANX2, RRBP1, HMG20A, TMEM275, ARHGEF10L, HECTD4, KCNG2, NECAB3, HES2, MMP23B, KCNA6, TCF7L1, IRX1, ENOPH1, ZFP36L1, KLK1, RGS10, PIKFYVE, NUBP2, HOXC4,
NKRF, LRCH4, DBN1, TMEM263, HSPA8, CEP131, PPP1CC, VCY, RHOXF2B, OPA3, PHF1, VPS37D, GDF6, TNIK, CISH, LNX1, SEC14L5, SFRP2, AP3D1, CDCA2, VAV2, ZNF541, MESP1, AGPAT2, SPINDOC,
LRFN1, THUMPD2, PLEKHA5, SUN1, PNMA2, REEP6, CHD7, RBMS1, BACE1, FAM86B2, FAM86B1, TK1, PURA, LRRC14, DCAF12L1, FOXP1, APOA2, POFUT1, PLAGL2, OLFM2, PAQR9, HCN2, ZBTB2, NLRP3, HSDL2,
TP73, ITGA5, FMN1, DST, LSM14B, STAU1, MED15, TRMT1L, LGALS12, CBFA2T2, SLC6A20, ZNF296, CORIN, KIAA1755, UQCR11, SGSM2, SLC35E4, INPP5F, FAM124A, CBFB, CACNA2D4, SLITRK4, ST8SIA2, SOCS1, RAB33A,
TDRP, GALNT10, ATP8B2, SLC49A3, HCN4, KCTD15, LZTS1, TPTEP2-CSNK1E, MAFB, TNRC6C, KCNQ4, DMBX1, PEDS1, WNT11, ACAP2, ASTN2, AMDHD2, STX16, WNK4, TMEM44, EBF4, SEMA4A, SLC66A1, IL12RB1, RAB6A,
ATP2B1, AVPR1B, C2CD2, CORO6, RAB5A, ARAP3, PITPNM2, YPEL5, GPC4, TCFL5, PNMA3, FZD4, ESYT2, VWCE, ELOVL4, HAUS7, SIAH2, TRIM52, TIRAP, ERFE, SDK1, YWHAZ, TMEM178B, TBC1D25, ATP6V0C,
LATS2, PEAK1, RARG, GABBR2, TMEM50B, AADACL3, SSR1, ZHX3, PDK3, IER5L, VARS1, ST20-MTHFS, MAPK1, NXPH4, IPMK, TMEM208, NKIRAS1, PRR5, CACNB1, CADPS2, FGFR1, PPIB, CTXN1, TMCC3, SUV39H2,
GDF15, ANKRD13B, SLC24A3, ACAP3, ANKRD17, FBXL16, ZCCHC10, TPRG1L, RPL22, SORCS1, FAIM2, MRPL11, ZNF521, BTG1, OAF, WASL, AURKAIP1, ERLN, AFAP1L1, SUSD3, MEMO1, FLT3, DECR2, NME3, DLGAP1,
SOAT2, MIA3, WNK3, ALPK3, NAAA, AQP3, AP3B2, ERC2, FBXL13, OPRD1, FCHSD2, CHCHD10, ACTL6B, UACA, ZNF511-PRAP1, IFNL3, ERGIC1, MAGEA6, BCL7B, ZBTB46, FAM78A, UBAC1, STAG3, SLC7A6, EVC,
LRRC32, ANKRD13D, CYB5R3, POLR2H, EPHB6, DNAJC22, ITPKC, SP4, SYPL1, GPR27, KCNH3, CAMK1, IRF2BPL, APOA1, PLD2, EXOC2, ARHGAP36, ATG9B, PLTP, CHCHD7, CIB1, USP25, RNF152, MYL6, MYEF2,
ARHGAP42, RCOR2, RGL2, FBLN5, GATA5, EFNB3, SPESP1, MACROD1, BIN1, VWA1, TRIM24, GPR162, FAXC, WASF1, SEMA5B, CHRNG, FAM20B, FBXW5, CLDN3, INHBB, RETREG1, FOXN1, LBX1, ADAMTS17, BCL11B,
SOBP, PDXK, PPP1R12C, ACSS1, MSRB3, USF2, RINL, PGM3, ZNF827, XPO1, PTPN9, FLRT1, USP38, WDR86, CLIC3, PRR18, BRF1, ITPK1, LINC02210-CRHR1, MAST3, NADSYN1, HOXB2, ROCK1, ZNRF1, CRABP1,
CAMTA2, PLCB3, CRABP2, COL1A2, TRAP1, TMEM245, NRG4, ESPN, XRCC1, SLC41A1, NAB2, SCAF1, UBXN7, DPYSL5, DCTN2, AMOT, ZAR1, DLX2, USP48, ZSWIM4, CACUL1, SCRIB, PTMS, MAP2K2, C2CD5,
PPARD, PDPK1, FIGLA, AKIRIN2, PNPLA6, XKR7, KCNH6, DGCR6L, TNNI3, HIC1, DNAJC5, MSX1, KL, SP5, FAM110A, SYT7, DNMT3B, SPOPL, CLN3, EN1, DSC3, IRS2, CRAT, TAF9B, ACAA2,
SCUBE1, MCFD2, MANF, MAMSTR, FLT4, DNAH3, P2RX2, GLS2, PACS1, XKR4, PPP1R3G, ZDHHC23, PCDHB16, MXRA5, CA2, KCNH7, TMEM131L, ZNF83, H3C13, PPP4R2, FAM20C, CABLES2, NLGN2, CABP1, ARFRP1,
MAPK8IP1, PPM1J, NRP1, JDP2, EFNA2, KIF5C, SUN2, DNAL4, AJAP1, SENP5, SRPK1, EFNA5, ATP11A, BMP7, ADAM11, BEND4, ADAM12, INPP5E, MATN4, GOLGA6L26, FZR1, TMEM214, REEP1, SPRY4, CDON,
RIIAD1, FBXL3, MCM7, PTGFRN, TBL1Y, HNRNPC, NCOA3, VMAC, PABIR3, DENR, TMEM171, PIGU, PLXNC1, LDLRAD3, PAFAH1B3, SPMIP5, ENG, DCAF11, TMEM59L, PSME1, PTP4A2, SRXN1, SLITRK1, HECW2, ANKS1A,
HOXC9, NME8, NHLRC1, PIAS1, IPPK, ORC4, ABCA3, PEDS1-UBE2V1, SEMA5A, SFPQ, SLC25A17, S100A13, CORO2A, PPHLN1, YAF2, GBX2, MMP24OS, PHIP, HMX3, SOX17, COL22A1, PIAS4, CRTC1, HAND2, ENC1,
SLC12A1, POPDC1, NXT2, EFHD2, NKX1-2, CTF1, GRIN2D, ZNF492, HHIP, FBH1, GOLGA8G, JAG1, ADGRA1, INCA1, GJD3, SLC38A1, TRPC5, PABPN1, HLF, PRSS12, MAGEC1, DIPK1A, TCF24, TLE2, PPP1R14B,
CHRND, METTL21A, EML4, NT5C3B, PLEKHH3, PCDH7, PLEKHG4B, LRRC24, RASSF2, ZNF888, KRABD3, HOOK1, ANKRD30A, SLC4A7, ABHD16B, ACKR4, NYAP1, TADA2A, GAB2, HEXIM1, TPGS1, N4BP2, PAXIP1, TIAL1, GNA14,
MYO1E, EVI5L, STIMATE, STIMATE-MUSTN1, DNAJB14, MSN, MPST, RBFOX2, MYO5C, FBRSL1, KISS1R, KIF5B, PTPN21, LY75-CD302, SMIM14, ALKBH2, GNPNAT1, E2F1, CCBE1, KDM3B, PINX1, PPP3R2, SYNGR2, ECD, NTSR1,
RDH10, MYCBP2, NRG3, ITGB4, SMAD9, NEFM, SPTBN1, YJEFN3, PTPN14, EXD3, NOXA1, GARIN5B, SREBF2, GSKIP, GLI1, CCDC116, ANKLE2, PAG1, WNT7B, DESI2, LPCAT4, TONSL, RNF103-CHMP3, KCNA4, PGBD5,
WDR53, PKD1, NKX1-1, SYT10, NUDT8, GRK3, HS3ST6, PDE2A, VOPP1, ATXN1, DRD5, NFATC1, MYLK, ENHO, ADSS1, GTF2IRD2B, SETD2, POLR2I, KIF19, ELOVL2, SCUBE3, SH3RF1, WDR1, DUSP2, EHD4,
PPM1H, PRR29, NUS1, IL23A, FNIP1, ZNF57, TOX3, SDCCAG8, ACD, MAPK12, BOLL, SSTR2, NPDC1, SPTBN2, KDSR, SDC1, WWP1, FGF10, SFRP1, SELENOO, UBL3, TRPM5, FIGNL2, CATSPERG, TIMP1,
THEMIS2, HNF1B, HSD17B4, BCL3, TCEA3, CISD3, RAPH1, ZNF423, CERS6, ARVCF, KCNT1, CRLF2, COPG2, ANK1, TMEM132A, ERAS, CELF5, ALCAM, BUB1B-PAK6, KRTCAP3, RYK, VANGL1, EFCAB6, GPR50, NCOA2,
SEMA7A, STOX2, TMEM278, COLEC11, GOLGA6L7, KLF2, POM121L12, RCAN3, NKX3-1, IGF2BP3, MNX1, PELI1, USHBP1, PLEKHD1, CCSER2, HOMER1, SPIRE1, TMDD1, MRGPRF, DHX34, PDE5A, ARHGEF5, CADPS, SFR1, THOC7,
MRPS34, NUP54, PTCHD1, PLPP4, CDK6, EIF4E1B, MYBL1, C1QTNF5, IQGAP1, DENND3, ZFP62, CUL7, IDH2, PRR5-ARHGAP8, PTPRD, LRRC20, MTHFR, LRBA, CC2D1B, ASB10, ARMCX5-GPRASP2, BARHL2, FHOD1, MTA1, ARF3,
AXL, KIAA0930, SLC12A9, KANSL1, KYAT1, KLHL9, SHOX2, ODAD2, KANK3, NUDT12, SMPD1, ANOS1, GATA6, NUMBL, DIPK1C, FGF3, DOT1L, TNNI2, LRMDA, MFSD6, OBSL1, CKS1B, MAP7, RPS6KA4, ACOXL,
ACRBP, DNAJC30, BUD23, MECOM, SH3BGRL, MMD, RTKN2, KSR1, MINDY4, RRAGD, SAMD11, ZNF616, ADAMTSL5, PTGIS, DPP4, RYR3, SUCLG2, HCFC1, TFPI, GPN3, GPR139, ERBB4, DNAH2, PIK3AP1, ARHGAP35,
BCL7C, ABI1, TRIB1, RNF157, DENND1B, FJX1, DEGS2, TRIM7, EMP3, EMX2, TTC9B, SHISA8, PABPC4, ROBO3, ZDHHC3, CLIP1, XXYLT1, ACSL4, NEDD4L, C5, ANKDD1A, RECQL4, CAMK2D, RAB13, MROH1,
CYLD, TSEN54, EFNA3, CYP4F22, GOLGA8K, KATNAL1, FOXN4, GABRA6, KRTAP10-5, KMT2A, GOLGA8R, GOLGA8O, AGO4, ABCB9, BID, PSMA7, PYGO2, GJB6, ZNF385B, RAI14, FAM220A, SMIM10L3, POLR2M, MPZ, SSRP1,
ADCY1, ADAMTSL3, EGFL7, DCAF15, SCGB1C2, USP39, ABHD6, DSEL, FOXA1, KRT86, GARRE1, RPS6KA3, CUX2, CHRDL2, GABRE, UBFD1, EARS2, FBXO21, FAM236C, ZFAND3, RABEPK, TBC1D24, COL18A1, NTN4, B4GALNT1,
GEMIN6, SRSF7, BARX2, INSM1, SRRM4, HOXD3, DCLK1, TANGO2, KRTAP10-1, WIF1, IQSEC3, ADRA1A, DOCK7, SAMTOR, IRS1, MCTP1, ARHGEF35, GJC2, CDK5R2, MRPS6, TSPAN2, BAZ1B, EBAG9, LIX1L, MAP3K7,
DCHS2, SPATA31A3, GAST, TCF20, CA7, YWHAG, PCGF5, TOP1MT, PTRH1, ATP9B, PAPSS1, MYCL, RTL8B, ZSCAN18, UBE2W, FAM47E-STBD1, PSMG2, ELAVL1, ADAM10, INTS6, ECHDC3, MSL1, RHBDL1, FKBP8, SLC29A2,
DHRS1, HEY1, SURF4, MAGEF1, COL9A2, FEM1C, FEV, H2AZ1, SOX5, DOCK5, ENO3, FAM90A14, TTBK2, RAP1GAP, RASGEF1B, ERN1, LCAT, ACTR1B, GIT1, SNCB, PHPT1, POLK, KRTAP10-3, U2AF1L4, SMYD4,
BCAM, NPRL2, MED13, AKR7A2, GPR153, NPTN, RNF24, OLFML2B, PRXL2C, MAD1L1, VPS54, ITPR1, TRIM67, TLCD3A, NCAPG, CEBPD, FNBP1, SGPL1, PSMD2, SPG21, ALPP, SLC35G5, MAP4, RCAN2, RNF126,
ACACA, CDC42BPA, CDC42EP4, RTL8A, TENM1, VPS18, PLEC, CAMKV, DMTN, TBPL2, ZBTB39, KLF14, SLC43A1, ACTA1, ZC3H3, SCRT2, CRACDL, PLCE1, HPSE, ANKRD27, CACNB3, KDM6A, RPL15, SLTM, AKAP17A,
MYMK, FAM90A16, FAM90A9, FAM90A8, FAM90A18, SLCO4A1, ZNF48, DTNB, CFAP46, MCL1, PHF21B, EMC8, BLACAT1, PHACTR3, CDC42BPG, FAM81A, ARHGAP26, DDIT3, CTNS, SHPK, TRAPPC11, SRR, TMTC2, TAOK2, SHROOM1,
GSTT2B, VGLL3, RABGGTA, ATXN7L2, LMX1A, SYT15B, GGT7, KRTAP10-6, TRPM2, SRSF9, AQP12A, TMBIM6, ARHGEF3, AKAIN1, DNAJB2, CHMP4B, TBX2, TTL, LONRF2, U2SURP, CSNK1G2, GRSF1, HDGFL3, MAGI2, PFKM,
ZNF212, GIT2, GPATCH1, TCEA1, RC3H1, PIGZ, FAM181B, CFAP97, KCNC1, FAM20A, ERVMER34-1, PDLIM1, ABL1, CTSD, SOCS3, FOXO6, AMELY, BSPRY, CTPS2, SHE, CD99L2, RNF217, EMILIN3, RARRES1, NFXL1,
ZNF639, TUBB3, GRIN2C, PTCH2, HSF1, IGDCC3, ITSN1, CEND1, MPG, IGF2R, S100A10, VASN, NLK, NANOS3, SLC37A2, ACOT7, IKZF2, CDC40, CDIP1, KCNQ3, CPVL, KRTAP10-2, RFWD3, MGAT4D, TRAK1,
GRHL1, DAZ3, DAZ1, FBXO32, MAJIN, GNG7, IMPDH1, POU4F1, ADAMTS3, ACTN1, DVL3, CERCAM, MOCOS, USP42, EXT1, CARNMT1, PODXL2, MYLIP, COX6A2, ANKRD10, TNNT3, TNFRSF4, REST, PDCD1, FOXRED1,
SRPRA, L1CAM, NPC1, CCNG2, PBX3, DIPK1B, ATP2B4, GPR101, SCX, ITGA3, NHSL2, FBLN2, OTUD5, KIAA1191, PPP2R3A, PLXNA2, ASH1L, POU4F3, HMX1, GAB3, COL27A1, KCTD13, CTDNEP1, RPL7, UBE2K

Gene set: ZNF281
zinc finger protein 281.  (NCBI Entrez Gene Database, 23528)
Link: https://ncbi.nlm.nih.gov/gene/23528
